Organism: Homo sapiens
Source: ENCORI (starBase), predicted sites supported by Argonaute CLIP-seq

Targets (1462):
AAK1, ABCA1, ABCC5, ABCD3, ABCE1, ABHD2, ABL2, AC002996.1, AC011511.4, AC012184.2, AC012213.5, AC015813.2, AC019117.1, AC024598.1, AC046185.1, AC068831.6, AC093525.2, AC104452.1, AC118553.2, AC132217.2, AC253536.7, ACADSB, ACAP2, ACER2, ACOT7,
ACOT8, ACP2, ACSL3, ACTA2, ACTB, ACTR2, ACVR1, ACVR2B, ADA2, ADAM12, ADAMTS5, ADAR, ADCK2, ADCY2, ADGRA3, ADH5, ADO, ADPGK, AFDN, AFF1, AFF3, AFF4, AGO1, AGPAT3, AGPS,
AHR, AK2, AK5, AKAP11, AKAP12, AKT1S1, AKT2, AL139300.1, AL353795.4, ALDH18A1, ALDH2, ALDH5A1, ALDH9A1, ALG10B, ALG2, AMER1, AMER2, AMMECR1L, AMOTL1, AMOTL2, ANAPC13, ANKIB1, ANKRD13A, ANKRD17, ANKRD52,
ANO7, ANP32B, ANP32E, ANPEP, ANXA1, ANXA2, ANXA4, AP001267.5, AP1G1, AP2B1, AP3D1, AP3M2, AP3S1, APEX1, APH1B, API5, APLN, APOBEC3C, APOLD1, AQR, ARAF, ARCN1, AREL1, ARF1, ARF3,
ARF4, ARF6, ARFGAP1, ARFGEF1, ARFGEF2, ARFIP1, ARGLU1, ARHGAP21, ARHGAP29, ARHGAP32, ARHGAP5, ARHGEF18, ARHGEF3, ARIH1, ARK2C, ARL5A, ARL8B, ARMC1, ARPC1A, ARPC3, ARPP19, ARRDC3, ARSD, ASAP2, ASB8,
ASH1L, ASPH, ASPN, ATF2, ATF7, ATG12, ATG14, ATP11A, ATP11C, ATP1A2, ATP2B4, ATP5F1A, ATP5F1E, ATP6V0C, ATP6V1A, ATP6V1B2, ATP6V1C1, ATP7B, ATPAF1, ATXN2, ATXN7L3, AURKA, AXL, AZIN1, B4GALT1,
BACE1, BAG4, BAK1, BAMBI, BAP1, BAZ1B, BAZ2A, BCAM, BCAP31, BCAT1, BCL2L2, BCL7A, BCL7B, BCL9L, BCLAF1, BCLAF3, BDNF, BEX4, BIRC3, BLCAP, BLOC1S5-TXNDC5, BLOC1S6, BMP1, BMPR1B, BNIP1,
BPHL, BRAF, BRI3BP, BRPF3, BRWD1, BRWD3, BSCL2, BTAF1, BTBD10, BTBD3, BTBD7, BTG2, BYSL, C18orf32, C19orf47, C2CD5, C2orf69, C6orf89, C8orf33, C9orf40, CA12, CABLES1, CACUL1, CAD, CALD1,
CALM1, CALM2, CALM3, CALU, CAND1, CAP1, CAPNS1, CAPRIN1, CAPZA1, CARD10, CASK, CAST, CAV2, CAVIN1, CAVIN2, CBL, CBX3, CBX5, CBX6, CBX8, CCDC6, CCDC88A, CCDC93, CCL2, CCL22,
CCN1, CCND1, CCND2, CCNDBP1, CCNE2, CCP110, CCPG1, CD164, CD2AP, CD93, CDC42, CDC42BPA, CDC42BPB, CDC42SE1, CDC50A, CDC50B, CDCP1, CDH5, CDK12, CDK4, CDK8, CDON, CELSR2, CENPF, CENPX,
CERK, CERS2, CFL1, CFL2, CGN, CGNL1, CHAMP1, CHD2, CHKB-CPT1B, CHL1, CHP1, CHRAC1, CHRNE, CHSY1, CILK1, CITED2, CLCN3, CLCN5, CLDN12, CLIC4, CLN6, CLOCK, CLTC, CMPK1, CNBP,
CNN3, CNOT12, CNOT8, CNPPD1, CNTNAP1, COIL, COL5A2, COL6A3, COMMD2, COMMD8, COPZ1, CORO1B, CORO1C, CPNE8, CPS1, CPSF6, CPT1B, CREB3L2, CREM, CRIM1, CSF1, CSK, CSNK1G1, CSNK1G3, CSNK2A1,
CSRP1, CTDSP2, CTDSPL2, CTNNB1, CTNND2, CTNS, CTTN, CTTNBP2NL, CUL4B, CXCR4, CYB5R3, CYFIP2, DAAM1, DAG1, DAPK1, DBNL, DBT, DCAF10, DCAF15, DCK, DCLRE1B, DCP2, DCTN4, DCUN1D3, DDAH1,
DDT, DDX17, DDX18, DDX19A, DDX3X, DDX5, DDX55, DENND4C, DGLUCY, DHCR24, DHX15, DHX33, DIAPH1, DICER1, DIMT1, DIP2C, DIRAS1, DLC1, DLD, DLG3, DMPK, DNAJA3, DNAJB1, DNAJB14, DNAJB5,
DNAJC13, DNAL1, DNMBP, DNPH1, DOCK5, DPF2, DPH1, DPYSL3, DPYSL5, DTD2, DTNA, DTX4, DUS4L-BCAP29, DVL3, DYNLL1, DYNLRB1, DYNLT3, DYRK2, E2F3, E2F5, E2F8, EARS2, EBAG9, EBPL, EDEM1,
EDF1, EEIG1, EEIG2, EFNB2, EFR3A, EGFR, EID2, EIF2AK1, EIF2S3, EIF4E, EIF4G2, EIF4G3, EIF4H, EIF6, ELF1, ELF3, ELF4, ELK4, ELMO1, ELN, ELOF1, EML4, EMP1, ENAH, ENC1,
ENPP4, ENSA, ENY2, EPB41L2, EPM2AIP1, EPN1, ERBB3, ERI1, ERLIN1, ESYT2, ETS1, EZR, FADS2, FAM107A, FAM135A, FAM168A, FAM168B, FAM171A1, FAM20B, FAM219A, FAM222A, FAM3A, FAM91A1, FANCD2, FANCG,
FBN1, FBXL20, FBXO22, FBXO3, FBXW2, FCF1, FERMT2, FERRY3, FGD4, FGD6, FGFBP3, FHIP2B, FJX1, FKBP1A, FKBP8, FKBP9, FMNL2, FN1, FNBP1L, FNDC3A, FNDC3B, FNDC4, FNIP1, FOSL2, FOXK1,
FOXN2, FOXN3, FOXP1, FOXRED2, FPGT, FRK, FRMD4A, FRS2, FSTL1, FUBP1, FUBP3, FURIN, G3BP1, G3BP2, G6PD, GAA, GABRB2, GALK2, GAN, GANAB, GAS2L1, GATAD2B, GCH1, GCLC, GET3,
GIMAP6, GINS1, GIT1, GJA1, GJC1, GLCCI1, GLOD4, GLS, GLTP, GNA12, GNAI2, GNAQ, GNB1, GNB4, GNL3L, GNPNAT1, GOLGA7, GOLGA8A, GOLPH3, GOSR2, GPATCH2L, GPD2, GPRC5B, GRK2, GRK6,
GSK3B, GTF2B, GTF2E1, GTF3C1, GYS1, H1-10, H2BC4, H3-3B, H3-5, HACD2, HACD3, HADH, HAND2, HAS3, HBP1, HCAR1, HEATR5B, HECA, HEMK1, HIC2, HIF1A, HIGD1A, HINFP, HIPK1, HIPK2,
HIPK3, HK1, HMBOX1, HMGCR, HMGCS1, HMGN1, HMGN3, HNRNPA0, HNRNPA2B1, HNRNPK, HNRNPR, HNRNPU, HNRNPUL2-BSCL2, HOOK1, HOXA3, HOXB4, HOXB9, HP1BP3, HPCAL1, HPRT1, HS3ST3B1, HSBP1, HSDL1, HSP90AA1, HSP90AB1,
HSP90B1, HSPB8, HSPD1, HSPE1, HSPG2, HTATIP2, HYOU1, ID4, IFITM2, IFITM3, IFNAR1, IGF2, IGF2BP3, IGFBP4, IGFBP5, IKBKB, IKZF2, IKZF4, IL13RA1, IL1R1, IL1RAP, IL24, IL6, IL6ST, ILF2,
IMPDH1, INCENP, INIP, INO80D, INPP5A, INPP5D, INPP5F, INSIG1, INTS14, IP6K2, IPMK, IPO8, IPO9, IRF2BP2, ITCH, ITGA2, ITGA5, ITGB3, JAG1, JAK1, JARID2, JCAD, JMJD1C, JOSD1, JTB,
JUND, KAT6A, KATNBL1, KBTBD2, KCNJ2, KCTD10, KCTD2, KCTD3, KDELR2, KDM2B, KDM4A, KHSRP, KIAA0040, KIF1C, KIF2A, KIF3B, KIF4A, KIF5C, KIRREL1, KLC1, KLF13, KLF3, KLF4, KLHL15, KLHL17,
KLHL31, KLHL42, KLHL5, KMT2A, KMT2C, KMT5A, KPNB1, KSR2, KXD1, LANCL1, LAPTM4B, LAPTM5, LARP4B, LASP1, LBH, LCOR, LDLR, LGALS8, LGI1, LIMK2, LIN7C, LIPG, LIPH, LITAF, LMAN1,
LMBR1, LOX, LPIN1, LPP, LRATD2, LRIG1, LRP1, LRPPRC, LRRC57, LRRC59, LUC7L3, LYPD3, LZTS2, MAB21L1, MAF, MAGI2, MAML3, MAN1A1, MAN2A2, MANBAL, MAP1A, MAP3K1, MAP3K12, MAP3K2, MAP3K3,
MAP3K9, MAP4, MAP4K3, MAPK1, MAPK1IP1L, MAPK3, MAPK6, MAPKAP1, MAPRE1, MAPRE2, MARCKS, MAST3, MAT2A, MATCAP1, MATR3, MAX, MBNL3, MCAM, MCAT, MCC, MEA1, MECOM, MECP2, MED1, MED26,
MED28, MED7, MEF2D, MEGF9, MET, METTL23, METTL2B, METTL9, MFGE8, MGA, MGAT4A, MGAT5, MID1IP1, MIEF1, MIER1, MIER3, MIMS2, MINDY2, MINK1, MKLN1, MKNK2, MKRN1, MLEC, MLLT11, MLLT3,
MMD, MMP2, MMRN1, MOBP, MON2, MORF4L2, MORN4, MOV10, MPDU1, MPLKIP, MPRIP, MPZ, MRPL4, MRPS27, MRTFA, MSL1, MSRB3, MTERF4, MTHFD2, MTMR12, MTPN, MTX3, MUC3A, MXD1, MXD4,
MYADM, MYC, MYCN, MYCT1, MYLIP, MYO18A, MYO1E, MYO5A, MYOCD, NAA60, NAB1, NACC1, NAGA, NAMPT, NANS, NAP1L1, NAV3, NBEA, NCAM1, NCAM2, NCEH1, NCOA2, NCOA3, NDST1, NECAP1,
NECAP2, NECTIN1, NEIL2, NEK6, NELFCD, NEMP1, NET1, NEXMIF, NFAT5, NFATC3, NFKB1, NGDN, NHERF1, NIBAN1, NICN1, NID1, NISCH, NKTR, NLGN4Y, NMD3, NMT1, NOL4L, NONO, NOTCH2, NOTCH3,
NPHP3, NPTN, NR2C2, NR3C1, NR4A2, NRARP, NRIP1, NRP1, NRP2, NRXN1, NTRK2, NUAK1, NUB1, NUCKS1, NUCLEOLIN, NUDCD3, NUDT21, NUP155, NUP50, OAS2, OAS3, OAT, OCIAD1, OGT, ONECUT2,
OPCML, OPN3, ORAI3, ORC6, OSBP, OSBPL8, OSBPL9, OTUD1, OTUD5, OVCA2, OXCT1, OXSR1, PABPC1, PABPC3, PABPC4L, PAFAH1B1, PAICS, PALS1, PAM, PANK3, PARD6B, PAXBP1, PBDC1, PBRM1, PBX1,
PCBP2, PCDH7, PCDHB13, PCDHB9, PCTP, PDCD10, PDCD4, PDCD7, PDE2A, PDE3B, PDE4B, PDE5A, PDE7A, PDGFA, PDHA1, PDIK1L, PDP2, PDS5A, PDXK, PDZD11, PDZD4, PEA15, PEAK1, PEMT, PEX19,
PFDN1, PFKFB2, PFN2, PGD, PGK1, PGRMC2, PHACTR2, PHAX, PHC3, PHF20, PHF6, PHLDA1, PHLPP2, PHTF2, PI15, PI4K2B, PICALM, PIGT, PIK3C2A, PIK3CG, PIK3R1, PIKFYVE, PIP4K2B, PIP4K2C, PIP4P1,
PIP4P2, PIP5K1C, PISD, PKD2, PKN2, PKP4, PLAGL2, PLEKHA1, PLEKHA6, PLEKHB2, PLEKHG2, PLEKHO2, PLK2, PLN, PLP2, PLSCR4, PLXNA2, PMP22, PNP, PNRC1, PNRC2, POGK, POGLUT3, POLDIP3, POLR2D,
POP5, POU6F1, PPIA, PPIB, PPM1F, PPM1G, PPME1, PPP1R12B, PPP1R15B, PPP1R3C, PPP1R3D, PPP2R1B, PPP2R2A, PPP2R5A, PPP2R5E, PPP3CA, PRC1, PRCP, PRDM1, PRDM2, PREPL, PREX1, PRKAB2, PRKACA, PRKACB,
PRKCA, PRKCSH, PRKD3, PRKDC, PRMT2IP, PRNP, PRP4K, PRR12, PRR14L, PSAT1, PSKH1, PSMA7, PSMC4, PSMG1, PSPC1, PTAR1, PTBP1, PTGS1, PTMA, PTP4A2, PTPN14, PTPN3, PTPN4, PTPRJ, PTPRK,
PTPRT, PTRHD1, PTTG1IP, PUM1, PWP1, PXDC1, PXDN, PYGO2, QKI, QSER1, QSOX1, R3HCC1L, RAB11FIP1, RAB2B, RAB31, RAB3D, RAB5C, RAB6A, RAB7A, RAF1, RAI1, RALGAPB, RAN, RAPGEF2, RARG,
RASA1, RAVER1, RBL2, RBM14-RBM4, RBM26, RBM4, RBM5, RBMS2, RCAN1, RCC1, RCCD1, REEP4, RETSAT, RFLNB, RFWD3, RGS4, RHPN2, RICTOR, RIMOC1, RNF111, RNF138, RNF14, RNF141, RNF167, RNF19A,
RNF213, RNF220, RNF26, RNF38, RNF44, RNGTT, ROCK2, RORA, RPAIN, RPE, RPL15, RPL17-C18orf32, RPL23A, RPN2, RPS11, RRAGD, RRBP1, RSBN1L, RSF1, RTF1, RTN3, RWDD2B, RYBP, S100PBP, SAMD4A,
SAMD4B, SAMSN1, SAP130, SAPCD2, SAR1A, SCAMP1, SCAMP4, SCARB2, SCD, SCN2B, SCNM1, SCRN1, SDC1, SDC4, SDCBP, SEC61A1, SEC62, SEC63, SECISBP2, SEH1L, SEMA3D, SEPTIN11, SEPTIN2, SERF2, SERP1,
SERPINB8, SERPINB9, SETD5, SF3A1, SF3B1, SF3B3, SF3B4, SFRP1, SFXN1, SFXN5, SGIP1, SGK1, SGK3, SGPL1, SH2D1B, SH3BGRL, SH3BGRL2, SH3BGRL3, SH3BP5, SH3BP5L, SH3D19, SH3GL1, SH3PXD2B, SHB, SHCBP1,
SHLD2, SHOC2, SIGMAR1, SIK1, SIKE1, SIRT3, SLAIN2, SLC10A7, SLC11A2, SLC16A3, SLC16A6, SLC1A2, SLC22A9, SLC25A1, SLC25A25, SLC25A32, SLC25A36, SLC29A3, SLC2A13, SLC30A7, SLC31A1, SLC35B4, SLC35D1, SLC35E1, SLC35F6,
SLC37A3, SLC38A2, SLC39A10, SLC39A14, SLC39A9, SLC41A1, SLC44A1, SLC44A2, SLC46A3, SLC5A3, SLC67A2, SLC6A15, SLC6A9, SLC71A1, SLC7A2, SLC7A6, SLC8A1, SLITRK5, SLK, SMAD3, SMAD9, SMARCA4, SMARCAD1, SMARCB1, SMARCC1,
SMARCD2, SMC4, SMCO4, SMG1, SMG7, SMIM14, SMYD5, SNAP29, SNTB2, SNX10, SNX2, SNX27, SNX3, SOAT1, SOD1, SORBS3, SOWAHC, SP100, SP2, SPART, SPATA20, SPHK1, SPINT1, SPRED1, SPRTN,
SPTAN1, SPTBN1, SPTLC2, SRC, SRF, SRGAP2, SRI, SRL, SRPK2, SRRM1, SRSF1, SRSF11, SRSF2, SRSF3, SRSF9, SS18, SSR1, SSX2IP, ST6GALNAC3, STAG2, STARD13, STARD4, STARD7, STAT1, STAT5B,
STC1, STC2, STEAP2, STK10, STK35, STK39, STRADA, STX12, STX16, STX6, STXBP4, STXBP5, SUDS3, SULF1, SUMO2, SUSD1, SUSD6, SWAP70, SYBU, SYNCRIP, SYNJ2, SYT1, SYT11, TAF2, TAF5L,
TAF8, TAFAZZIN, TAGLN2, TAOK3, TARBP2, TBC1D15, TBC1D5, TBC1D9, TBC1D9B, TBP, TBX3, TCF4, TCF7L2, TDP2, TECPR2, TENT5C, TERF2, TEX2, TFPI, TGFBR2, TGFBR3, TGIF1, TGM2, THAP12, THAP5,
THBS1, THOC2, TIAM2, TIGAR, TIMP2, TIMP3, TKT, TLCD3A, TLE5, TM2D2, TM4SF1, TM9SF3, TMCC1, TMED5, TMED7, TMEM109, TMEM123, TMEM127, TMEM129, TMEM14B, TMEM14C, TMEM183A, TMEM209, TMEM214, TMEM243,
TMEM259, TMEM41A, TMEM68, TMEM70, TMOD3, TMSB4X, TMTC3, TMX1, TMX3, TMX4, TNFAIP3, TNFRSF10B, TNFRSF10D, TNFSF15, TNKS, TNKS2, TNPO1, TNRC6A, TNRC6B, TNS1, TNS3, TOB2, TP53BP1, TP53INP2, TPM3,
TPM4, TPPP, TRA2B, TRAK1, TRANK1, TRAPPC14, TRAPPC3, TRERF1, TRIB3, TRIM14, TRIM2, TRIM35, TRIM41, TRIM44, TRIP11, TRMT61A, TSLIG3A, TSPAN9, TTBK2, TTC7B, TTF1, TTLL12, TTPAL, TUB, TUBB4A,
TULP3, TVP23B, TWF1, TWNK, TWSG1, TXNDC5, TXNRD1, TYW2, UAP1L1, UBA6, UBAP2L, UBC, UBE2H, UBE2J1, UBE2L6, UBE2Q1, UBE2Z, UBE3C, UBE4A, UBQLN1, UBR5, UBXN1, UBXN2B, UBXN7, UHMK1,
UNC50, UNC5B, UNK, UQCC1, USO1, USP20, USP31, USP46, USP48, USP54, UTRN, VAMP1, VAMP2, VAMP4, VANGL1, VAPA, VASH1, VAT1, VAT1L, VCAN, VEGFA, VEZF1, VHL, VMA21, VPS35,
VPS37B, VPS45, WAC, WASF2, WBP11, WBP1L, WBP2, WDFY1, WDR1, WDR47, WDR5, WDR6, WEE1, WIPI2, WIZ, XIAP, XPO6, YAP1, YIPF4, YLPM1, YPEL5, YWHAQ, ZBED3, ZBTB10, ZBTB21,
ZBTB33, ZBTB34, ZBTB38, ZBTB4, ZBTB6, ZBTB7A, ZBTB7B, ZC3H14, ZC3HAV1, ZCCHC24, ZCCHC3, ZDHHC21, ZDHHC5, ZFC3H1, ZFHX3, ZFP36L1, ZFP36L2, ZKSCAN8, ZMAT3, ZMYM3, ZMYND11, ZMYND8, ZNF140, ZNF146, ZNF148,
ZNF207, ZNF213, ZNF217, ZNF24, ZNF26, ZNF263, ZNF264, ZNF275, ZNF281, ZNF292, ZNF304, ZNF317, ZNF318, ZNF326, ZNF365, ZNF451, ZNF512, ZNF512B, ZNF518A, ZNF571, ZNF580, ZNF586, ZNF597, ZNF609, ZNF621,
ZNF627, ZNF680, ZNF740, ZNF792, ZNF805, ZNF827, ZNFX1, ZNHIT6, ZSCAN29, ZSCAN30, ZXDB, ZYX

microRNA: hsa-miR-613
